Organism: Sus scrofa
Source: Gene Ontology annotations
Aspect: molecular function
Evidence codes: IBA biological aspect of ancestor; IEA electronic annotation; ISS sequence or structural similarity

Genes annotated directly (3):
- LMCD1 (LIM and cysteine rich domains 1): enables, IEA; ISS; IBA
- MED1 (mediator complex subunit 1): enables, ISS; IEA
- HSPA1A (heat shock protein family A (Hsp70) member 1A): enables, ISS

Genes annotated directly: enables, IEA (57):
- HIF1AN (hypoxia inducible factor 1 subunit alpha inhibitor)
- GMNN (geminin DNA replication inhibitor)
- SMYD1 (SET and MYND domain containing 1)
- MAD2L2 (mitotic arrest deficient 2 like 2)
- PIAS4 (protein inhibitor of activated STAT 4)
- HSBP1L1 (heat shock factor binding protein 1 like 1)
- MAP3K10 (mitogen-activated protein kinase kinase kinase 10)
- LCOR
- RUNX1T1 (RUNX1 partner transcriptional co-repressor 1)
- RBBP8 (RB binding protein 8, endonuclease)
- ATF7IP
- HDAC4 (histone deacetylase 4)
- CTBP1 (C-terminal binding protein 1)
- CCND1 (cyclin D1)
- SMAD7 (SMAD family member 7)
- HSBP1 (heat shock factor binding protein 1)
- KMT5A (lysine methyltransferase 5A)
- HMGA2 (high mobility group AT-hook 2)
- TRIM28 (tripartite motif containing 28)
- BRD7 (bromodomain containing 7)
- ZFPM2 (zinc finger protein, FOG family member 2)
- GPS2 (G protein pathway suppressor 2)
- LOC102165761 (heterogeneous nuclear ribonucleoprotein U)
- SETD5 (SET domain containing 5)
- MECP2 (methyl-CpG binding protein 2)
- KDM5B (lysine demethylase 5B)
- SFMBT1 (Scm like with four mbt domains 1)
- KDM1A (lysine demethylase 1A)
- TLE5 (TLE family member 5, transcriptional modulator)
- NPAT
- FOXH1 (forkhead box H1)
- PBXIP1 (PBX homeobox interacting protein 1)
- TBX6
- PHB1 (prohibitin 1)
- HR
- GON4L (gon-4 like)
- NIPBL (NIPBL cohesin loading factor)
- ELANE (elastase, neutrophil expressed)
- FOXP3 (forkhead box P3)
- HDAC3 (histone deacetylase 3)
- PRDM8 (PR/SET domain 8)
- ARID5A (AT-rich interaction domain 5A)
- CEBPG (CCAAT enhancer binding protein gamma)
- DNMT3B (DNA methyltransferase 3 beta)
- DAXX (death domain associated protein)
- ARK2N (arkadia (RNF111) N-terminal like PKA signaling regulator 2N)
- YEATS2 (YEATS domain containing 2)
- DDX54 (DEAD-box helicase 54)
- CREBBP (CREB binding protein)
- UXT (ubiquitously expressed prefoldin like chaperone)
- ZNF653 (zinc finger protein 653)
- ZMYND11 (zinc finger MYND-type containing 11)
- SFMBT2 (Scm like with four mbt domains 2)
- SMARCA4 (SWI/SNF related, matrix associated, actin dependent regulator of chromatin, subfamily a, member 4)
- SNW1 (SNW domain containing 1)
- K7GP27
- JAZF1 (JAZF zinc finger 1)

Genes annotated directly: enables, IBA; IEA (31):
A0A8W4FHE4 ATN1 BCL3 CDYL DMAP1 DNAJB1 EID1 HIPK2 IRF2BP2 LIMD1 MTA1 MYBBP1A NCOR1 NCOR2 NR0B1 NR0B2 NRIP1 PARP9 RCOR1 RCOR2 SAP30 TLE1 TLE3 URI1 WTIP
WWTR1 YAP1 ZFPM1 ZMYND8 ZNF366 ZNF451

Genes annotated directly: enables, IBA (35):
A0A286ZYR6, A0A287A207, A0A4X1TUB7, A0A4X1UDW8, BASP1, BCORL1, CASP8AP2, CDYL2, F1S6T5, FHL2, I3L661, ID1, ID2, ID3, ID4, IRF2BPL, LOC100520248, MIDEAS, MIER1, MIER2, MIER3, MTA2, MTA3, PARP14, PARP15,
PHF24, RCOR3, SAP30L, SIRT6, TLE2, TLE4, TLE7, TOB2, TRERF1, ZNF541

Genes annotated directly: enables, IEA; IBA (11):
- SAP18 (Sin3A associated protein 18)
- SIN3B
- SIN3A
- CTBP2 (C-terminal binding protein 2)
- CBFA2T2 (CBFA2/RUNX1 partner transcriptional co-repressor 2)
- BEND6 (BEN domain containing 6)
- TBL1XR1 (TBL1X/Y related 1)
- CBFA2T3 (CBFA2/RUNX1 partner transcriptional co-repressor 3)
- PHF12 (PHD finger protein 12)
- CIRSR
- SCAI (suppressor of cancer cell invasion)

GO term: transcription corepressor activity
A transcription coregulator activity that represses or decreases the transcription of specific gene sets via binding to a DNA-binding transcription factor at a specific genomic locus, either on its own or as part of a complex. Corepressors often act by altering chromatin structure and modifications. For example, one class of transcription corepressors modifies chromatin structure through covalent modification of histones. A second class remodels the conformation of chromatin in an ATP-dependent fashion. A third class modulates interactions of DNA-bound DNA-binding transcription factors with other transcription coregulators.
Identifier: GO:0003714
Synonyms: transcription co-repressor activity
Parent terms: is a transcription coregulator activity
